H3K27me3 mammary epithelial cell hg19
Homo sapiens, Enrichr library ENCODE Histone Modifications 2015

Set type: genes marked by a histone modification in a cell type, from ChIP-seq
Resource: http://genome.ucsc.edu/ENCODE/downloads.html

Genes (2586):
MPP2, TFAP2B, BST1, NKX2-1, NXPH4, MIR4517, PPFIA3, KRTAP5-6, LOC285972, ALOX5, FOXI2, MSTN, DAGLB, TRPC3, CBX7, APOL3, RNF182, NKAIN3, TYMP, CA10, PCSK2, ADM2, CARMIL3, GSTM3, HHEX,
HPCAL4, TMEM8B, LAMA2, FAAH, KCNQ3, SLC28A1, SPOCK3, NKX2-6, DNER, CST11, JCAD, VWA5B1, GABRB2, FFAR4, KIF1A, MARCO, TACR3, PUS3, DNAH8, NPR3, TMEM150C, DRAXIN, TOX2, TBX10, SLC35F1,
SPACA1, TTYH2, KCNA7, HTR6, PRDM16-DT, OR52I2, EBF2, HSD3B2, CCR7, CHDH, SULT1C2, PRR35, KIAA1217, LOC100129662, SLCO4A1, SLC4A4, SCUBE3, PROX2, LRRC61, MYH9, LOC100506068, CYP4F8, ATP8B1, COL4A4, MIR4654,
SALL2, OR4F15, CTNNA3, PPFIA2, PDE1C, PLEKHD1, KCNN3, SFMBT2, TMEM215, PAX7, CD302, CHD5, GPRC5C, NINJ2, BSND, AMER3, TBC1D30, IGFL1, SNORD12, ACHE, LOC100129935, ATP6V1C2, TBX1, KCNT2, PTPRT,
ZEB1, TTC9B, CD244, MCEMP1, NTRK3, SLIT2, HAND2, TMEM178A, LOC100506409, OR8D1, TNFRSF11A, MIR1179, PMS1, NOTO, SHISAL2A, GRAMD1B, PIGR, KCNN1, L1TD1, LOC401022, TM6SF2, LORICRIN, KCNK4, ALKBH4, SLC26A10P,
ADAP2, SHISA7, TACR1, RPL13, OTOP3, GDF6, ZDHHC22, PON1, MIR4754, GRM6, SLC38A3, FAM99B, C2CD4A, RAMP2, DRC5, TMEM150A, MIR412, AVPR1B, PDE1A, STXBP6, DEFB1, SLC16A11, MIR2276, PAX3, ASCL4,
CXCL12, CCDC149, TRPC6, MIR7-2, CER1, DUSP21, OR5AU1, BMP8A, ODAD2, KCNA5, LKAAEAR1, MLNR, ADAM11, TAFA2, FANK1, TMOD2, LPAR4, MYB, SRP68, EPHB2, SLIT1, KCNG4, FAM216B, FAM106C, HSPA2,
CRX, ASTN2, FAM149A, RSPH4A, SGCZ, ATP4B, PHF21B, OR52E4, SLC7A4, SACK1G, GAB3, POU4F3, UNC5C, ADRA2C, KRT28, LOC100128054, TMEM132C, LHX6, KLRD1, ELAPOR2, LRWD1, SUSD4, PLCG2, ABRA, NDRG4,
ERICH5, NEB, AMPH, TDRD9, LOC100505483, LOC100288524, VSTM2B, CPEB1, MIR4450, NKX2-4, XKR5, PLEKHA6, MIR656, GALNT16, PDE4B, CFAP74, COXFA4L2, HSF4, CHST12, PNPLA5, KCNA1, DPY19L2, ZNF467, EFR3B, GNG7,
LHX9, DIO3, OTP, CBLN1, NPBWR1, PALM3, PNPLA1, HRH3, TMEM229A, MAL, SEZ6L, R3HDML, SCNN1G, REEP6, POU3F1, MARCHF1, KCNA4, HCRTR2, RTBDN, PHPT1, VENTX, MEI1, LOC100507003, OTOP1, BSN-DT,
TESC, CCNP, DYDC2, THBS4, ITGB3, KCNB2, MAPK4, TMEM200B, ERBB4, CPAMD8, ZNF648, HES5, CEACAM3, PRSS36, ISM2, SRSF8, ADGRA2, TOX3, CPZ, SIX1, NSG1, MEIS3, SHISA8, KCNN2, SPINK2,
BMP7, SEC16B, TNFRSF13C, PRKCG, ATP2A3, INPP5J, PDE3A, ABCB7, FBXL12, CADM4, SIAH3, ELSPBP1, SLC6A3, MKX, MYCNOS, MAPK8IP2, LOC100144604, FOXL2NB, DOCK10, FAM133A, PLAG1, APCDD1, PDGFRL, CILP2, SGSH,
MIR124-1, ECRG4, PTPRN2, ANKRD36BP2, TTC39A, PDHX, RND1, KDR, KCNH3, AIF1L, ITIH5, LMTK1, FAIM2, OLFM3, PCDH18, RASAL3, NPPB, LOC100287846, CIZ1, PRKD1, KCNH8, PLPP4, UNC5D, LOC151171, SALL3,
OXGR1, LOC286189, KRTAP5-7, MGAT3, ANKRD33B, MSLNL, OSBP2, LINC00261, SP5, CLEC12A, TBX4, TEAD3, FOXI3, OLFM2, PDE10A, SYT10, SCIN, RASAL1, BPIFA1, NALF1, TRIM9, CHRNB4, MICOS13, SOX5, MYEF2,
RAD51L3-RFFL, NR3C2, SLITRK5, PABPC4L, MIR609, C19orf73, PLA2G3, KLK3, AKAIN1, PLPP2, GDF7, IFNAR1, GABRG1, TMEM176A, SIGLEC7, CHAD, OR8B12, DGKI, PCDHB19P, RAB6C, TCF15, FLJ44635, CCDC185, EPHA7, LOC389493,
GRAP2, VCAN, SYNPR, TMEM147, MIR9-1, SATB2, HNF1B, OR7A5, PCDHB1, KCNG1, BRS3, PTGER2, TDRD5, GLDC, SORBS3, SLC2A10, LINC00028, KLHL35, PADI2, HBM, NAALAD2, PRPH, MEIOC, BHLHA9, ANKFN1,
CLVS1, INSM2, FAM178B, GRIN2C, SCARF2, CDHR1, ALKAL2, GFPT2, CTNND2, NOS1, SGSM1, RIPPLY2, LOC100507629, TMEM145, ADRB1, PCDH19, CXXC1P1, DOCK3, LINC00163, NES, CITED1, DPP6, LOC100190938, PIK3AP1, FOXL2,
PRSS37, VGF, RAD51AP1, LOC100631378, TUBB4A, ATP8A2, CNTN4, MMP25, TRIM67, MIR3648-1, SPHKAP, KCNH2, TTC7B, LAYN, MIR4299, ZNF695, GUCY1A1, AOX1, KCNJ6, KCTD8, NECAB2, FGF20, ELANE, EPOP, CPT1C,
CACNA2D2, LOC100507423, SLC22A7, ANKRD30BL, NEUROG2, FZD10, NUP133, TLCD3B, FOXR2, RTL5, IFNA13, ABCC13, JAK1, LOC284801, LOC389033, MYBPC2, PLXNC1, CPLX3, PSD2, PLCB1, DIPK2B, KRT38, RRAD, ACO2, CD72,
ADAMTS20, MIR935, KCNG3, TMEM200C, ACOT4, ANO3, LRP3, LOC100507472, CCL23, SEMA6D, PACSIN1, IL17RB, OR6P1, RHOBTB3, KCNQ1, SV2A, LOC401463, MRGPRF, PTGER3, HAS1, PLA2G4E, PANX2, MSANTD3, ABCC8, RIMS2,
ZRANB2-AS1, LSAMP, MIR504, LOC642852, SCAMP5, NHEG1, MSI1, LOC149086, NLGN4X, AVPR1A, TUBA8, TMEM273, LDHAL6A, LOC151174, CCL3, CA4, MOGAT1, CPNE4, SLC22A25, ADCY8, GLB1L3, DNAJA1P5, IGF1, CNTFR, CHRNA7,
TBX5, RIC3, GPR4, PDE9A, RNF186, IL1RAPL1, AIFM3, NKAIN4, BCL2L14, MIR548Q, C3orf80, GDF2, GALNTL6, MAPKBP1, GABRA2, CYGB, MIR4488, SNORD12C, DACT1, RAB9B, HTR1B, SCGB1D4, RASGRP1, MATN3, NICOL1,
SLC7A9, DIPK1B, SLC2A14, IFNA8, ADGRL1, C2orf66, FAM187B, SLC7A10, CYP4A11, GFI1, LOC729911, RYR1, SLC5A7, DUSP26, BEND4, KLHL1, GPR62, PZP2P, B4GALNT4, IL17C, SIM2, LOC641518, CABP7, FAM47E-STBD1, LOC285084,
RRAGD, NOA1, CCK, HSPA12B, INSR, SFTPC, A4GALT, RHBDL3, DAPK1, CCDC166, AK5, LIN7A, NPY, ATOH7, LMTK3, CYP1B1, HOXD1, FLNC, SHC2, ATP13A4, GDAP1L1, ARID3C, PRKACG, CSMD1, MAS1,
SYT15, SHC3, IQCJ-SCHIP1, AMHR2, LOC100507421, FAHD1, BTNL8, ALKAL1, SOX18, MIR608, SORCS1, KIF26A, DEFB128, ARHGAP20, CPXM1, TRPM8, BATF, LTK, ECEL1P2, EBF4, GFI1B, MIR129-2, MDK, LOC100128977, ACSL4,
GBX2, SPATA13, FTCD, RAD21L1, MIR1257, ELOVL2, LOC100130581, WDR86, CNR1, ESPN, AGXT2, PRR18, SCGB1C1, DIRAS1, KHDRBS2, CCDC3, NTM, SLC6A19, WNT3A, HSPA12A, LINC01122, ULBP1, RIN3, NCAM1, PVALEF,
NRIP3, LOC80054, RGL3, NRXN3, ST8SIA6, LOC100131320, CPN1, ENTHD1, OR1N2, LOC400456, SLITRK3, MIR3185, SSTR4, PDLIM3, GRIN2D, POM121L2, SUN5, CCN3, INSYN1, CACNB4, GAD1, MUC6, SOX11, MATN4, DES,
TM6SF1, GABRA1, PCDH20, GRIK1-AS1, PDGFRA, NDNF, TTLL6, PRR5, TMEM130, KRTAP10-4, LYPD1, CATSPERZ, GRM3, BMP3, TMEM74B, GADL1, SLC52A1, SLC4A5, HTR1F, CDYL2, COL9A1, ASXL3, PLXND1, ORMDL1, BSPRY,
DISC1, RAB15, CSNK1D, SCGB2A2, CREB3L1, LCN8, B3GALT1, TAFA5, ADAMTS16, SORCS2, USH1G, ST6GALNAC1, RNF183, SNAP91, SLCO2A1, M1, CLGN, SCTR, PMP22, UCN, SLC15A1, LOC255480, MIR3925, THY1, ANKRD19P,
PCP4, LOC100505583, CSMD3, SLC13A4, HS6ST2, B3GALT5-AS1, HECW1, FBLL1, SYT2, DTX1, CFAP276, DPEP1, LCN10, TSPYL5, MICU3, VPREB1, DRD4, NIM1K, ARK2C, MAPRE2, TMEM170B, SALL1, GAL, HOXA13, LOC388276,
ENTREP2, SFTPB, SOAT2, SMPD3, IGFL4, PLCL2, WNT9B, NPAS1, YDJC, MT1H, MAP1B, CYP2G1P, FXYD6-FXYD2, LOC286059, MOGAT3, UMODL1, RSPO3, HOXC12, ADCYAP1, COL26A1, PROZ, ALX3, TACC1, PABIR2, OPRK1,
GNB3, HAPLN4, IKZF3, FOXE3, SOWAHB, WRAP73, LINC02897, ELAVL4, PIK3R5, GPR139, RHBG, ADGRG2, PRDM13, DHH, IFNA2, GAS2, ANKS1B, TCERG1L, SCNN1B, GSX1, LOC157627, MIOX, LINC02872, CYB5A, BTK,
SLC17A2, LDLRAD1, PHF24, AQP4-AS1, EML6, MIR3945, KLK4, TCEA3, POF1B, SELENOV, CWH43, INSRR, EBI3, LOC100144602, MIXL1, NMRK2, LOC91149, PGM5, FGR, KCNH1, FLJ43879, MORC4, CD248, DNAH2, PRDM14,
KY, GATA5, ATP6V0A4, LOC644554, SLCO4C1, PRKCB, BCAS1, LOC286002, CACNG6, RBFOX1, GJB6, COL25A1, OR51B2, KCNE3, CCDC140, CHRNA3, RARRES2, LGI3, PLD4, MUC5B, MERTK, AGBL4, LFNG, DISP3, CPVL,
KCNC3, VAV3, MMP11, BTN1A1, SLC24A4, ADGRE3, ELFN2, CHST1, NMBR, FAM124A, PRLR, SSTR2, SLC17A7, CAMK2N2, RASSF2, RAX, FCGR3A, COMP, TP53BP1, SHISA3, SYT6, GRIK1, SLC5A5, LOC100128252, DCHS2,
SLA, NKAIN2, PSD, HAND1, GPR6, AEBP1, SFRP2, HOXB4, RADX, FAM174B, ADCY1, PRLHR, PPM1H, BPIFC, NUDT14, MMP23B, NUP210P1, MGC16275, RALYL, CDH18, GCGR, ZBTB10, GRM7, ST8SIA5, GIPC3,
LOC401588, CMTM8, EVPLL, DKK2, HSD11B1L, LOC285548, FREM1, ZPBP2, ETNPPL, KRT32, DPYSL2, RASGEF1A, ERN2, MYF5, APBB1, TSLP, FLJ43390, EMILIN3, ICA1, ARVCF, SLC1A2, SDC3, PLA1A, PODN, ARFGEF3,
SNX22, ROR2, ZNF711, GPM6B, FOXA3, ACTA1, KSR2, LHFPL3, CIMAP1B, DPYSL4, GABRD, CHRDL1, CKM, CAND2, PGR, HPGD, NGF, PCDH12, TNFRSF18, PTPN5, TFAP2E, ZEB2-AS1, CPLX1, CADPS2, DPYS,
GFRA1, SLC5A12, PIP, KCNS1, TMEM181, KIRREL2, C1QL3, KCNS2, ADAMTS17, IHH, SLAIN1, PRTG, CRLF1, MEF2B, KRT85, MIR3665, PODXL, LBX1, LOC643387, ARF1, LINC00273, PPM1N, KAZALD1, DCLK2, TVP23A,
SEMG1, CGNL1, FGF17, SBSPON, ROPN1B, NAP1L2, SPACA3, GALNT9, RGCC, ARHGDIG, APIP, TNNT1, LMOD1, LOC392232, MME, LOC339666, TMEM151B, FLJ43826, PYGO1, LINC01548, PAPOLB, NFATC1, NODAL, PERM1, GHRH,
TPD52L1, SLC25A18, SLC34A2, PRDM12, CACNA1E, CELF5, FAM131B, HTR2C, KCNK10, NBEA, SOX1, LINC00426, BNC2, COL5A1, OCLN, SRD5A2, LOC100507043, SIGLEC9, CSMD2, NPY2R, TTLL10, CLPS, BEND5, KBTBD11, FLT3,
SLC6A13, CSF3R, IQCF6, DDX25, PATE3, SPAG6, MYO18B, LY9, LINC00955, HTRA3, VIPR2, MIAT, HAND2-AS1, NTN3, PAPPA, DEGS2, HORMAD1, PROM1, TET1, ADARB2, FOXG1, PRSS50, FOXP2, FLJ22184, GPRIN3,
PCDHGA5, ZSWIM5, MYO1F, SNORD116-7, LONRF3, SNORD68, ATXN8OS, HBA1, RASGEF1B, ABO, PIEZO2, CLPSL2, LOC644189, C14orf39, NPY5R, VWCE, MC4R, MYOD1, BHLHE22, CABP1, UBE2QL1, KHDC1, LOC388796, KCNC4, GFRA2,
FGF10, TBR1, DLG3, CELF4, SYBU, PP12613, PRSS55, PKN1, TTBK1, MIR4801, IFI16, WIPF1, SLITRK1, DOC2A, GAL3ST1, NRROS, LGALS17A, DSP, NTSR1, CLEC6A, IGFBP5, GLYCAM1, STX1B, LRFN5, IGF2,
RYR3, C1QL1, LDLRAD4, C11orf87, SHISA2, BID, HCRTR1, MINAR1, LRTM2, SPOCK2, ITGAD, SKAP1, GRIA3, GALNT10, COL6A5, C2CD4C, NCR2, GAD2, CACNA2D1, BIK, HOTTIP, MYRIP, CNPY1, CDO1, MAGI2,
COL9A3, NECTIN3, PLXNA4, CHRM2, DEFB132, GALNT17, SNX16, LOC100131366, DMRTA2, GIMAP1-GIMAP5, SLC30A3, STK33, FGF9, FBN2, ABCB5, CLDN3, FAM20A, GNAO1, ZNF518B, MCOLN2, LUM, SERPINB10, GYG2, DEFA5, TAS2R40,
KIRREL3-AS3, SIGLEC14, RNF157, AXIN2, GCK, BRINP2, SNAI1, LOC100127983, ST6GALNAC5, CAPN6, TRIL, CNGA4, DERL3, ADCY5, COLGALT2, SH3GL2, LOC100507346, MYOM2, IGFBPL1, OCA2, FAM78B, MACF1, FBP1, MYH15, FAM43B,
MIR3529, CDC27, KCNH6, PNLIPRP1, COL27A1, MAP3K19, L3MBTL4, WNT3, PKDREJ, DMRT1, CEBPA, LRGUK, UGT1A3, CBLN4, FREM2, ABCA17P, SLC24A3, AZU1, ANKRD34C, UQCR11, CCDC180, ZNF804A, ADCY2, LOC440896, BRSK1,
EMILIN2, CCDC178, CNRIP1, TAC3, BARHL1, LOC100505875, CYRIA, PAPLN, SARM1, ZMAT4, CRIP1, TBC1D1, PPDPFL, GABRA4, DLEU2, LMF1, TAS2R60, CFAP161, P2RX5, CADPS, OR52L1, ST8SIA1, LOC643802, DYNLT5, ZNF804B,
LHX1, GRIN1, PTGS1, NDRG2, CEACAM8, SLC22A16, NBPF1, TOMM7, TMEM266, FBLN7, BSX, LRRC26, FAM3B, NMUR1, BMI1, ADRA2A, TMC2, LOC100192378, TBC1D3P5, CRABP1, SKOR1, SPTBN4, MIR541, STAC2, APC2,
CRACR2A, VSX1, COL14A1, CHRNA4, CLSTN2, SLC32A1, GPR78, MIR410, RTN4RL2, PPP1R3G, NFAM1, ESRRG, TMEM213, LCE2D, LUZP2, FBXL7, MSH6, DCC, ASCL2, FAM184B, FBN3, SORBS2, KNDC1, PROK2, LOC255167,
PTPRR, TLL2, CAMK1D, PIP5K1B, NR1H4, SULT2A1, NPFFR1, SLC6A4, FUT9, GNG13, EFNA2, RHOBTB1, PGLYRP4, EPB41L4A-DT, TMEM179, SCGB1D1, GALR2, NCAM2, COLEC12, LRCH2, MT3, GRM1, C6orf147, ACTR3C, MDGA2,
FEV, DYRK4, OR13J1, RNF150, WFDC9, DUOX2, LGMN, OPRM1, TDRD10, LOC643669, LOC440461, ANKRD18B, LMX1A, DGKG, ZNF419, CYS1, VGLL2, RAX2, LYZL6, P2RX2, CALCB, PCSK5, MCF2L-AS1, CACNA1A, GLIS3,
BEAN1, DACH2, RETN, SLC9A2, RBP4, CASKIN1, DNAH6, STK32A, PNKD, EIF4E3, PHYHIP, NXPH1, LOC100130417, CD209, CNIH3, DLL4, LTF, ACR, CRMP1, CIMAP1D, UTF1, TCF21, PPM1E, LINC00475, LAMP5,
TMPRSS2, FHL1, KCNIP4, NPR1, NPTX1, TAL1, SLC9A7, HS3ST4, HEMGN, ASB14, AMPD2, SLC9A7P1, ENPP2, DEUP1, URB1, RUNX1T1, B3GNT7, DUOXA2, FGF19, HTR5A, PDZD4, COXFA4L3, LOC400958, KIF25, HAP1,
POU4F1, NOTUM, ADORA2A-AS1, OR1A2, MRPS17, RDH8, RBPJL, LINC00092, MAGI2-AS3, EBF1, PTPRD, SV2C, ZNF571, PAK5, ABCB4, C1QTNF4, LRRN1, FBXO39, DLL3, PLS3, ABLIM2, FAM120A2P, GREP1, CD38, ASPNAT,
SERP1, ATP2C2, RPP25, MIR3621, LONRF2, ARHGEF10L, IL12RB2, LRRC10B, TNFRSF10B, CD70, EIF3D, HMGA1P7, SYT9, SYNDIG1, STK3, ESYT3, TAMALIN, WFDC2, RCOR2, COL6A2, OR8S1, DRD5, FBN1, TBX2, ERICH3,
ACE, ATP2B2, ADAD1, C2orf72, CSDC2, HDAC9, ADRB3, HTR1E, STMN2, DYDC1, LOC154860, TMEM196, NR2E1, CARMN, KCNK3, NOS1AP, CTSF, ZNF569, PCDHGA8, GBGT1, ASCL1, GJD2, SOX8, GALR1, SOBP,
GABRA3, RIPOR2, LOC100130015, SLC26A4, VWA5B2, FZD10-AS1, MEDAG, ISLR2, DPF1, WIPF3, SLC13A1, EPHA5, GPC5, RBM15, RLN3, COL24A1, CIMIP4, NEFH, PDK4, LOC402160, ZNF595, RTN1, COL21A1, KCNQ1DN, SATB1,
MIR409, ARHGAP44, ADAM22, DNAH10, SNTG2, TRIM36, KIRREL3, ROBO2, SCUBE2, TMEM101, RGS7BP, RAB39A, ALOX15, FARP1, ASIC2, PENK, GRIK3, AFDN, SCGB3A2, DNASE1L2, NEUROD1, UCP1, DCT, FBXL16, HELT,
SPON1, TMEM163, CAMK2B, CYYR1, NEUROD2, RAP1GAP2, IQCF4P, KIF5C, APOB, HOXC11, PPP1R16B, OR5AN1, PHYHIPL, CNN1, USP26, DLGAP1, ZFHX2, KRTAP25-1, TBC1D3F, PHOX2A, LOC339529, LOC643923, LOC389332, WNK3, CD34,
SERTM1, CLK3, CHRNA2, ST8SIA2, BMP8B, FUCA1, CNNM1, LOC641515, LRRTM1, IL17RD, ILDR2, PHOSPHO1, RIMS4, PNMA3, SEC14L3, GSC, TMEM121B, BMP6, MIR4778, SLC27A2, DOC2B, INA, RBM41, ITGAL, DUSP4,
KAAG1, ALDH1A2, SP7, LOC100128811, GFRAL, OR6B1, GFRA4, SCN9A, PLAGL1, MUC12, SDK1, FOXN4, TCF24, UGT8, DNMT3B, SLC22A17, BAIAP3, RASL12, MSC, EPB41L3, COCH, ST6GAL2, PCDH17, KLRG2, GDF1,
SNORD12B, FOXB2, ZNF385B, CRTAC1, MIR3151, VSTM4, MARK2P9, IMP3, OLIG3, C1QL2, CNTNAP5, METTL24, HECW2, OR6C3, BIN1, LOC375196, GAPDHS, OR4E2, FREM3, CHL1, LHX4, WSCD2, NCR3LG1, EYA2, BMP1,
RAG1, BARHL2, PSMG1, SCN5A, ATCAY, CTSH, MANBA, CCER1, CPNE7, IRF8, MIR3660, FNDC8, DACH1, PGAP4, RFX6, FRY, LOC283731, CGREF1, SHANK1, MIR4787, IRAG1, GPR25, MC3R, MAP6, GAS2L2,
IL17REL, ZBTB7C, RGS7, SLC25A48, LGSN, CDH20, LOC285484, KLHDC7B, CHST8, PCDH8, SNX32, SLC22A3, MFSD2B, GPR162, YIPF7, BRINP1, OR6C4, EGR4, CNTN5, SLC35D3, RASGRP2, DIPK1C, ADAMTS10, SLC22A31, MGA,
CHSY3, SMIM43, AFDN-DT, TMEM37, NPY4R, SERPINA10, CKB, FAM238C, KCNB1, CACNB2, KRTAP9-3, HGS, SP9, BCAT1, CACNA1G, LOC100506746, FGF4, GHSR, TRH, GAS7, ZFYVE28, NINJ1, BMP15, MESP1, CLCNKA,
PCSK1, ICAM5, NXPH2, SLC34A1, ACTL6B, FABP7, PLB1, LRRC55, UNC5B, SMOC1, LRRFIP1, ARL9, GREB1L, SOX3, LOC145663, ZAR1, ANKRD27, HAGH, HUNK, SSUH2, NRG3, HCN1, MOGAT2, FRMD3, PABPC5,
SYT5, TRANK1, TAC1, LGALS14, B3GAT2, NECAB1, ROBO3, HCK, COL9A2, HTR1A, LPA, FCRL1, KLF15, RAD51D, GP9, OLIG2, ERICH6B, COL4A5, LHFPL4, NLGN1, VAT1L, RASGEF1C, CRHBP, FGF18, DDIT4L,
FOXO1, LOC100652791, MYO3A, MIR4281, LRRC75A, PRKAR2B, CRMA, WNT1, CBLN2, UBE2E1, CMTM2, C8orf34, RAB6D, PYDC1, RIPK3, MIR4437, PVALB, HS3ST3A1, CHP2, PDX1, TSPAN33, MPPED2, ALDH2, IGF2BP3, COG6,
CLDN11, SYNGR3, URB1-DT, RET, MIR4634, SIX3, ICAM1, PCSK9, SPN, NGFR, SNCAIP, GPR158, TMEM255A, BCOR, LOC284395, GRIK5, LOC254099, ZNF232, MAD2L2, SBK1, HTR3B, ALDH5A1, SLC35F4, CMKLR2, SLC5A8,
CALCR, JPH4, RASD2, DGKZ, PDE4DIP, NPW, GSX2, SLC30A10, ART5, TRIM71, CHRD, CADM2, CYP2A7, GSC2, SNTB1, CLIC6, MATK, NAP1L3, PURG, MMP16, ERG, SLC24A2, LOC100506779, PRDM6, CH25H,
PRKAG3, ADAMTS3, UNC13A, SYNM, UGT3A2, OR1G1, FADS6, SMC1B, CHRDL2, ZNF853, MMD2, MTARC2, TLX2, PACS2, CCNI2, HMX1, FOXB1, HAO2, ZNF660, ATP1B2, RGR, SPZ1, GNAO1-AS1, SNORA70C, NPY1R,
PROKR1, SYPL2, TMEM235, BCL9, CLRN1-AS1, SCUBE1, RCAN2, KISS1R, EIF2A, RHAG, TP53BP2, KCP, ZBTB42, CDH7, DOK6, WNT10B, ZACN, ANKRD18DP, RORB, SYCN, ATF7IP2, MIR618, RSPO2, CLRN1, AAMP,
TM4SF5, KCNC1, ADAMTS12, PRKAA2, ROBO1, CYTL1, ZSCAN10, TAFA4, COX4I2, TMIE, CLEC2L, MST1L, NDST4, GALNT13, ZNF334, EFNB3, CCDC184, ITGA9, ZEB1-AS1, IKZF1, MLLT10P1, CD1B, CERS1, EFCC1, RAB11FIP4,
ZCCHC18, ROMO1, CLEC4E, S100A7P3, ACVRL1, SHISA6, LOC728392, BHMT, MYH14, PGGHG, LOC653486, EPB41L4A, SEC14L4, MIR3666, KRTAP5-5, AMER2, SPNS2, GGACT, CMPK2, TP73, KLF14, MTNR1B, C3orf70, RIBC2, NWD2,
BRINP3, TLX3, LHX5, THPO, CA7, OR8A1, TFAP2D, PPM1L, C1QTNF5, SYNE1, IQCJ, SYMPK, ADAMTS18, SHD, IQSEC1, ABCA3, DPY19L2P4, HCN2, PKDCC, GREM1, TBX20, MIR1-1HG, PROK1, MLXIPL, HES4,
UNC5A, ADCY4, MDFIC, KCNC2, GIMAP8, IGF2BP1, MPO, MCF2L2, HMX3, GGT7, SIDT1, RBM20, SCML2, JAM3, ARHGEF40, ELAPOR1, FBXL21P, GCM2, MMRN1, NMNAT2, HMGB3P1, ASPDH, NECTIN3-AS1, TSHB, KCNK12,
GNA14, FA2H, GATM, ACAN, GRID1, SPATS1, C16orf82, SOWAHA, CFAP91, GPR88, PDZRN4, ZBTB8B, OR10J5, P3H3, SHH, MYO5C, TMEM233, TEKTL1, BLVRB, ANGPT4, BEGAIN, ARMH4, PLXDC1, NUP210, CNTNAP2,
SSTR3, NEUROG3, BATF3, CYP4F22, CR1, MTCH2, CNFN, MIR4270, THEMIS, EQTN, ZDHHC15, JUNB, STAT5A, WFDC12, EFCAB13, MIR9-2HG, LOC389023, ASAH2, RNASE10, RUBCNL, FNDC5, MIR1258, CASR, GNG4, UTS2R,
HTR3C, NKAIN1, MIR211, TMEM151A, VSX2, AIRE, PTENP1, PPP2R2C, LEF1, LOC253962, PAX1, PHOX2B, DBX1, NEURL1, LCNL1, TEKT1, LAMA4, GPR83, SNTG1, SACS, SLC11A1, FOXE1, ACSS3, PSMB11, SLC18A2,
TF, SLC6A1, LINC00471, MIR369, HMX2, MIR3131, RNF180, REPIN1, MFRP, MIR4252, SST, NOVA2, IQGAP2, KLF1, ACSL6, CYP11A1, LPL, DISC2, ALX1, STK32C, VEPH1, VWDE, CRH, LYSMD2, LRRC38,
SMOC2, ZNF674, EMX2, OR51T1, CD7, LOC100132891, FBLN5, LOC100288974, PPP1R1B, LOC440131, FUT2, MTMR7, CDH23, CFAP100, ARNT2, FRMPD4, CPA3, ZNF835, SYT13, NPTX2, TMEM59L, PCDH10, MIR4783, LRG1, GARIN6,
STMND1, ZEB2, SLC16A12, LOC339685, ARHGEF25, SYT17, GPRIN2, FOXD3, JAKMIP1, FAM163A, ADGRB3, MAB21L1, BRSK2, CHRNB2, ASPG, RGS9BP, LVRN, GIPC2, FLJ36777, NCALD, SNCB, MADCAM1, ANGPTL2, RFX4, BMPER,
KIT, ROCK1P1, RASGRF2, MOXD1, CALY, ADAMTSL3, C1QTNF8, VASH2, SLC7A14, EVX1, SPAM1, RGS11, LBX1-AS1, RBP7, KRT82, EYA4, EPHA4, HPDL, FLT4, THSD7A, ZNF426, GIMAP1, SMO, PLK5, MT1G,
TMEFF2, SEMA4A, PAK1, PTPRJ, BMERB1, CRB2, RASL10A, KAZN, GAMT, CD1A, KCNH4, LGI2, CLDN5, PNMA2, CDH6, PRG2, COL4A3, ENPEP, TOX, PTGDR, NEBL, FUBP3, GPR27, NR1I3, ADAMTS2,
CDCA4, PPP1R36, GABRA5, STUM, MIR4268, ISL1, FLJ32063, FOXN3-AS2, EIF4E1B, AQP4, FAM181B, MEGF6, CPLX2, CDH8, SCG3, PDE6C, ITGA8, CCDC170, SGPP2, KCNJ12, RTN2, OR10P1, SLC2A4, GPR160, IFNA6,
SLC16A6, ZDBF2, NKX2-5, RPRM, REM1, SHROOM2, LRRC32, EMX1, CCNB3, SCGB3A1, MCHR1, ADAMTS8, KLHL33, TPSD1, CDX4, CLCNKB, MYL7, B3GAT1, LGR6, IL20RA, VAX1, TTYH1, HDAC5, LMOD2, CDH12,
PIANP, FERRY3, ZYG11A, RPRML, VSIG8, NIBAN1, PAQR9, SLCO5A1, TSIX, NOVA1, POU6F2, TMEM176B, CYP26A1, ATP10A, KCNJ8, WNT6, ADRA1A, NXPH3, SLC43A1, SLC24A5, SCRT1, HID1, SYT3, TCEAL3, SV2B,
MIR4456, ZG16B, TNFSF14, NTRK2, C3orf36, ADAMTS14, OTX2-AS1, SYNGR1, RGS6, SEMA6C, FAM78A, RPS6KA2, RAP1GAP, CNTNAP4, CLXN, COL12A1, CCDC136, SSTR1, TTC28, FGF14, PTPRO, C1orf87, DNAI2, TTL, TMEM26,
PDGFRB, OTX2, NETO1, LOC100272217, COL23A1, LYPD6B, GPR149, HGF, RSAD2, CASC15, PPP1R9A, VWC2, ZCCHC12, PTH2R, NID1, SLITRK2, CYP2S1, WFDC8, MIR124-2, LOC154872, LINC00326, EPO, MYOCD, SLC60A1, MCF2L,
SORCS3, LINGO1, CDKN1C, CXCR4, ECEL1, RBPMS2, ATRNL1, NR1D2, CACNA1B, ARL16, DYNAP, NSUN7, CAMK1G, CHEK2P2, FGF3, TNN, SLC10A4, MOS, KCNJ4, PKD2L1, ELAVL3, SIX6, HEY2, EBF3, LRP2,
RADIL, FMN2, LOC100130148, TSGA13, GPRC5B, DNM1, VASH1, TERT, KEL, HSPA5, SFRP4, GPR50, ATP13A5, ARMCX2, PAX9, SDHAP3, HAAO, NOL4, LCN6, UPB1, DAPK2, SLC30A2, TMEM108, FLJ46361, LOC401074,
WRN, NR5A1, TMEM174, OLIG1, CALHM6, AQP1, RAB6B, KCNK9, CCDC88C, LOC440600, CNGA3, SEC61G, MIR4759, BPESC1, PLEKHA7, EPB41L4B, RYR2, TAS2R9, TBC1D21, CRYGN, PLEKHA5, ZFPM2, ACVR1C, TUBB2B, SLC49A3,
DAAM2, LOC283856, NRCAM, LYPD6, DGAT2, SLC16A10, IGSF10, RXFP3, TINCR, NRGN, COL1A1, GPR101, AUTS2, OR5A1, ZNFX1, AMIGO1, GPM6A, ST8SIA4, GFRA3, SEZ6L2, KIAA1755, SOFU1, TAS2R39, OR52E2, PRKAG2,
ZNF667, TMEM61, RNASE1, PRSS1, OR10T2, MIR206, SNORA71D, CADM3, LOC100128264, NAT16, MCHR2, MIR196A2, DIRAS2, MTCL3, MIR1298, EVX2, ZIC3, KIAA1614, TRPC4, PRKG1, MEGF11, ELMO1, ADAM23, PALM, SH2D7,
LOC400236, DOK5, CACNA2D3, DNAJC22, GRM8, PABPC3, SLC16A9, GRP, NKX2-3, LRRC3B, CLEC14A, GRID2, ZFAS1, CRB1, GAREM2, MARCHF11, QNG1, FSTL4, WNK4, EPHA6, DPYSL5, TNFRSF8, KLHL23, PREX2, MIR3687,
MYO15B, TMSB4X, HS6ST3, RIIAD1, MYCN, MIR663A, CLVS2, LAMC3, GRIN2B, AGTR1, SLC18A3, NR0B1, TIAM1, SCP2D1, PHF5A, KCNJ3, CHN1, TBXT, BCL2, TEKT3, CTSL3P, SAMD7, P2RX5-TAX1BP3, KRTAP26-1, BAALC,
SOX14, ACOXL, ARC, ANO5, PODXL2, GJA4, CLEC4G, OR7C1, PLCXD3, LINC00310, ZNF396, RNF220, GABRB3, NRXN1, SLC6A2, MLPH, FRMPD1, SFRP5, SOX17, KCNH7, FXYD6, LRRIQ4, FGF13, LINGO3, SLC17A8,
COL4A6, WNT2, PRTN3, EGFLAM, LOC100506469, PARM1, SLC26A11, LINC03147, NFS1, SVEP1, TREML4, SLC26A5, LOC645206, CNMD, VMO1, MIR1246, KCNQ2, BSN, NREP, PCP4L1, ABHD12B, IL11RA, MIR4500HG, KANK4, LOC100507588,
NPAS3, OSR2, SHISAL2B, PRSS33, CBS, GRIN3A, JAM2, GNG8, EPHA3, BCAN, KLK14, SHE, RPS5, HSD17B10, ANKDD1A, SNORD116-4, FEZF1, ADGRA1, MEOX2, CDRT7, FLJ16779, CRYBA2, AMN, SLC15A3, CPNE5,
STK39, SYN3, LOC100505536, LY6S-AS1, ZNF709, KCNK13, GPR63, TBC1D3, MAST1, LOC200726, NR4A1, CALB1, MT1B, AMZ1, DACT3, GRIA4, LOC100505832, DLEU7, NKX6-2, MIR663B, ADAMTS5, NELL1, ACOX2, LINC01512, ZNF536,
LOC100131176, PPARG, LINC00523, OTOP2, CCKBR, SHANK3, CACNG8, IGDCC4, ASIC4, STXBP5L, ZNF718, FRG1BP, RIT2, ANKRD55, NPFFR2, TRPM2, YBX3P1, SRSF12, AFF1, DCLK1, LRRC4B, MS4A8, IGFBP3, IGSF21, DOCK8-AS1,
GLT1D1, WNT5B, RGS22, NCCRP1, B4GALNT2, LOC728012, TEK, HOXA9, CALCA, PLAAT5, GML
